ZNF550 (zinc finger protein 550)
Homo sapiens, ChEA3 tissue library, circulatory

Content: genes co-expressed with the factor in samples of this tissue

Co-expressed genes (300):
ZNF197, ZNF615, AHI1, ZNF44, UBE3A, ZNF160, ZNF283, ZNF549, BRAF, RBAK, SPAG9, HDAC9, SAMD8, ASH1L, NFX1, USP47, ZNF441, GOLGA4, ARHGAP5, SNX13, ZNF655, ZNF470, ZNF558, CCDC66, STX17,
CBLB, SMC5, ZNF417, TASOR2, ZNF415, ZNF644, DZIP3, ZNF800, TRIM23, GOLGB1, KTN1, HLA-L, ZDHHC17, BLTP3B, BCLAF3, ZNF605, C21orf91, SHC4, MICU3, ZNF548, RGSL1, TRIM4, ZNF347, CLK4, FER,
ZNF841, BMPR1A, SHPRH, ZMYM6, TSEN2, RALGAPA1, KIF27, NIBAN1, COG3, TRPM7, PCGF5, CEP350, SECISBP2, LASP1NB, UBR3, PPP1R12A, PPP2R2B, MARK3, ZNF12, RELCH, ZNF225, AC024560.3, AOPEP, KDM4C, KIDINS220,
BRD10, SOD2, VNN3P, TOGARAM1, ALG11, FAM13B, ESCO1, GOSR1, LYST, HLA-DPB2, MYSM1, FEM1B, ZNF776, TTBK2, ZNF529, TUT4, PDE4DIP, SCAF11, CEP95, ZBTB43, LRRFIP2, HIVEP2, ZNF37A, BEND6, KCTD18,
RAB3GAP2, XRN1, CECR7, MON2, ZNF141, CCSER2, ZFP28, FAM135A, ZNF814, PALM2AKAP2, CCDC144BP, HIPK3, USP45, DENND1B, EPC2, SPEF2, CAPS2, IFRD1, BOD1L1, FAM151B, CCDC91, PCNX4, ZNF781, GPATCH2L, ZNF528,
ZNF782, DYNC2I1, CARINH, MLH3, PTGR2, BTAF1, TNS1, NF1, IL1RAP, RHOQ, CLLU1, MTO1, ZNF587B, CYLD, C8orf34, KANSL1L, HAAO, UBR2, ZBTB41, UBR1, MINDY2, SPEN, ASAH1, PPM1A, KAT6B,
MIA3, CHP2, ZNF91, TRMT13, GOLGA2P11, RAB21, ZNF106, ATXN7, EFCAB13, CDC73, TVP23C, STK3, SLC1A3, SCAF8, DCAF10, KMT5B, GTF2IRD2B, ZNF846, SIK3, ZNF154, NUFIP2, CHRNA2, CCDC83, FYB2, SOS1,
HECTD2, CCNH, ZNF429, CAPN7, CCDC186, ERCC6L2, ZNF480, KCNT2, ZNF638, POLR1HASP, DPY19L2P2, PHF20L1, ZBTB21, MED13, PTAR1, ZNF791, HEMK2, EFCAB5, PWWP2A, USP34, KIAA2012, LONRF1, USP15, PRDM5, ZC3H6,
TVP23CP1, SLMAP, DNAJC24, TUBE1, KIAA0232, SLC25A46, ARHGEF9, ATP6AP1L, MAOB, FAM135B, CTD-2554C21.2, SYNPO2, ZNF445, JAK2, CHD9, MLYCD, ZSCAN30, CCDC122, KMT2C, PPM1L, ZBTB11, ANKHD1, AFF4, TPH2, PPP5D1P,
RLF, LPP, DMXL1, GALR1, DOP1A, INPP4B, UTS2B, DELEC1, ZNF621, ZNF471, AC008072.1, PDXDC2P, NPIPB4, OGA, RASEF, CEP85L, TENT5A, GZF1, MAGI2, OLA1P3, STK33, ZNF675, RP11-274B21.1, MKLN1, AGO3,
WNK1, RNPC3, CYB5R4, AKR1B15, JMY, CWF19L2, HCFC2, ZHX1, LINC02898, OXR1, CCDC148, NBEAL1, CDKL5, MUC20, BDP1, CFAP69, FCRL6, C4BPB, MALT1, AK9, DNAH6, ZNF248, DNHD1, FAM181B, NIPBL,
RAD50, RP11-453N18.1, OR11A1, TYW5, SYNE1, DHX36, ABAT, SPG11, PEX1, GOLGA2P5, RP11-9J18.1, ATAD2B, WDR7, LAMA2, ZNF134, HEATR4, TRIP11, CLOCK, C6orf163, ANKLE1, NOTCH2NLA, TACR1, MTND5P2, DYRK2, SH3YL1
